Organism: Drosophila melanogaster
Source: Gene Ontology annotations
Aspect: molecular function
Evidence codes: EXP inferred from experiment; IBA biological aspect of ancestor; IDA direct assay; IEA electronic annotation

Genes annotated directly (4):
- QC (Glutaminyl cyclase): enables, IDA PMID:17722885; EXP PMID:22897232; IEA; IBA
- CG32413 (uncharacterized protein): enables, IEA; IBA
- isoQC (iso Glutaminyl cyclase): enables, IDA PMID:17722885; EXP PMID:22897232; IEA; IBA
- CG6168 (uncharacterized protein): enables, IEA; IBA

GO term: glutaminyl-peptide cyclotransferase activity
Catalysis of the reaction: N-terminal L-glutaminyl-[peptide] = N-terminal 5-oxo-L-prolyl-[peptide] + NH4+.
Identifier: GO:0016603
Parent terms: is a aminoacyltransferase activity; is a catalytic activity, acting on a protein
